Organism: Homo sapiens
Source: Enrichr library Virus-Host PPI P-HIPSTer 2020
Set type: human proteins that interact, or are predicted to interact, with a virus or viral protein
Resource: http://phipster.org/

Genes (22):
APP ATM BAG3 CTNNB1 GRB2 HSPA4 MDM2 MT-CO1 RAD23B SFN SRC STAT1 STAT3 UBC UBD VARS1 YWHAB YWHAE YWHAG YWHAH YWHAQ YWHAZ

Gene list: Human adenovirus 17 pVI
